aryl sulfotransferase activity
Danio rerio, Gene Ontology annotations

Catalysis of the reaction: 3'-phosphoadenosine 5'-phosphosulfate + a phenol = adenosine 3',5'-bisphosphate + an aryl sulfate.

Identifier: GO:0004062
Synonyms: aryl sulphotransferase activity
Parent terms: is a sulfotransferase activity
Aspect: molecular function
Evidence codes: IBA biological aspect of ancestor

Genes annotated directly: enables, IBA (4):
- sult1st3 (sulfotransferase family 1, cytosolic sulfotransferase 3)
- sult1st4 (sulfotransferase family 1, cytosolic sulfotransferase 4)
- sult1st7 (sulfotransferase family 1, cytosolic sulfotransferase 7)
- sult1st2 (sulfotransferase family 1, cytosolic sulfotransferase 2)
